Pathway: Histamine synthesis
Species: Rattus norvegicus
Database: PANTHER Pathway, Enrichment Map gene sets
Identifier: P04387
Note: members projected from human orthologs

Genes (1):
Hdc
